# cellular response to thyroxine stimulus

Organism: Rattus norvegicus
Source: Gene Ontology annotations
Aspect: biological process
Evidence codes: IEP expression pattern

A change in state or activity of a cell (in terms of movement, secretion, enzyme production, gene expression, etc.) as a result of a thyroxine stimulus.

Genes annotated directly (3):
- Gclm (glutamate cysteine ligase, modifier subunit): involved in, IEP PMID:17291985
- L1cam (L1 cell adhesion molecule): involved in, IEP PMID:11085884
- Gclc (glutamate-cysteine ligase, catalytic subunit): involved in, IEP PMID:17291985

Identifier: GO:0097069
Synonyms: cellular response to T4 stimulus
Parent terms: is a cellular response to amino acid stimulus; is a cellular response to thyroid hormone stimulus; is a response to thyroxine; is a cellular response to oxygen-containing compound; is a cellular response to L-phenylalanine derivative
